# Greenberg dysplasia

Organism: Homo sapiens
Source: GenCC gene-disease validity submissions

Genes (1):
- LBR (lamin B receptor): moderate (autosomal recessive, Ambry Genetics); moderate (autosomal recessive, ClinGen) PMID:12618959 PMID:18382993; strong (autosomal recessive, Labcorp Genetics (formerly Invitae)) PMID:12618959 PMID:18382993; supportive (autosomal recessive, Orphanet) PMID:21327084; 2 more

Identifier: MONDO:0008974
